Phenotype: resistance to chemicals: decreased (Dichlorophen)
Species: Saccharomyces cerevisiae S288C
Database: Saccharomyces Genome Database phenotype annotations
Parent terms: is a resistance to chemicals: decreased

Genes whose perturbation gives this phenotype (36):
- DCP1 (Dcp1p): null, heterozygous diploid, competitive growth, increased sensitivity to the IC20 concentration of dichlorophen relative to wt PMID:36087727
- ORC4 (origin recognition complex subunit 4): null, heterozygous diploid, competitive growth, increased sensitivity to the IC20 concentration of dichlorophen relative to wt PMID:36087727
- NPA3 (GTPase NPA3): null, heterozygous diploid, competitive growth, increased sensitivity to the IC20 concentration of dichlorophen relative to wt PMID:36087727
- PCF11 (Pcf11p): null, heterozygous diploid, competitive growth, increased sensitivity to the IC50 concentration of dichlorophen relative to wt PMID:36087727
- NIP7 (ribosome biosynthesis protein NIP7): null, heterozygous diploid, competitive growth, increased sensitivity to the IC10 concentration of dichlorophen relative to wt PMID:36087727
- RFC1 (replication factor C subunit 1): null, heterozygous diploid, competitive growth, increased sensitivity to the IC20 concentration of dichlorophen relative to wt PMID:36087727
- YDL016C: null, heterozygous diploid, competitive growth, increased sensitivity to the IC20 concentration of dichlorophen relative to wt PMID:36087727
- TFG2 (transcription factor IIF subunit TFG2): null, heterozygous diploid, competitive growth, increased sensitivity to the IC20 concentration of dichlorophen relative to wt PMID:36087727
- RPL10 (60S ribosomal protein uL16 RPL10): null, heterozygous diploid, competitive growth, increased sensitivity to the IC20 concentration of dichlorophen relative to wt PMID:36087727
- TOR2 (phosphatidylinositol kinase-related protein kinase TOR2): null, heterozygous diploid, competitive growth, increased sensitivity to the IC20 concentration of dichlorophen relative to wt PMID:36087727
- RDS3 (U2 snRNP complex subunit RDS3): null, heterozygous diploid, competitive growth, increased sensitivity to the IC20 concentration of dichlorophen relative to wt PMID:36087727
- KAE1 (tRNA N6-adenosine threonylcarbamoyltransferase): null, heterozygous diploid, competitive growth, increased sensitivity to the IC20 concentration of dichlorophen relative to wt PMID:36087727
- CWC2 (active spliceosome conformation promoter CWC2): null, heterozygous diploid, competitive growth, increased sensitivity to the IC50 concentration of dichlorophen relative to wt PMID:36087727
- DIS3 (exosome catalytic subunit DIS3): null, heterozygous diploid, competitive growth, increased sensitivity to the IC10 concentration of dichlorophen relative to wt PMID:36087727
- EXO70 (GTP-Rho binding exocyst subunit EXO70): null, heterozygous diploid, competitive growth, increased sensitivity to the IC10 concentration of dichlorophen relative to wt PMID:36087727
- YCG1 (condensin subunit YCG1): null, heterozygous diploid, competitive growth, increased sensitivity to the IC20 concentration of dichlorophen relative to wt PMID:36087727
- RPT3 (proteasome regulatory particle base subunit RPT3): null, heterozygous diploid, competitive growth, increased sensitivity to the IC10 concentration of dichlorophen relative to wt PMID:36087727
- UTP8 (Utp8p): null, heterozygous diploid, competitive growth, increased sensitivity to the IC50 concentration of dichlorophen relative to wt PMID:36087727
- YLR076C: null, heterozygous diploid, competitive growth, increased sensitivity to the IC20 concentration of dichlorophen relative to wt PMID:36087727
- BRF1 (transcription factor TFIIIB subunit BRF1): null, heterozygous diploid, competitive growth, increased sensitivity to the IC50 concentration of dichlorophen relative to wt PMID:36087727
- INO80 (chromatin-remodeling ATPase INO80): null, heterozygous diploid, competitive growth, increased sensitivity to the IC20 concentration of dichlorophen relative to wt PMID:36087727
- DBP9 (ATP-dependent DNA/RNA helicase): null, heterozygous diploid, competitive growth, increased sensitivity to the IC20 concentration of dichlorophen relative to wt PMID:36087727
- TFC7 (transcription factor TFIIIC subunit TFC7): null, heterozygous diploid, competitive growth, increased sensitivity to the IC10 concentration of dichlorophen relative to wt PMID:36087727
- TAF3 (Taf3p): null, heterozygous diploid, competitive growth, increased sensitivity to the IC20 concentration of dichlorophen relative to wt PMID:36087727
- PSF3 (DNA replication protein PSF3): null, heterozygous diploid, competitive growth, increased sensitivity to the IC20 concentration of dichlorophen relative to wt PMID:36087727
- ORC6 (origin recognition complex subunit 6): null, heterozygous diploid, competitive growth, increased sensitivity to the IC20 concentration of dichlorophen relative to wt PMID:36087727
- YJU2 (mRNA splicing protein YJU2): null, heterozygous diploid, competitive growth, increased sensitivity to the IC10 concentration of dichlorophen relative to wt PMID:36087727
- NEO1 (aminophospholipid-translocating P4-type ATPase NEO1): null, heterozygous diploid, competitive growth, increased sensitivity to the IC20 concentration of dichlorophen relative to wt PMID:36087727
- SME1 (mRNA splicing protein SME1): null, heterozygous diploid, competitive growth, increased sensitivity to the IC10 concentration of dichlorophen relative to wt PMID:36087727
- HEM15 (ferrochelatase HEM15): null, heterozygous diploid, competitive growth, increased sensitivity to the IC50 concentration of dichlorophen relative to wt PMID:36087727
- SHR3 (Shr3p): null, heterozygous diploid, competitive growth, increased sensitivity to the IC20 concentration of dichlorophen relative to wt PMID:36087727
- CMD1 (calmodulin): null, heterozygous diploid, competitive growth, increased sensitivity to the IC50 concentration of dichlorophen relative to wt PMID:36087727
- SLD7 (Sld7p): null, heterozygous diploid, competitive growth, increased sensitivity to the IC50 concentration of dichlorophen relative to wt PMID:36087727
- COG4 (Golgi transport complex subunit COG4): null, heterozygous diploid, competitive growth, increased sensitivity to the IC50 concentration of dichlorophen relative to wt PMID:36087727
- MPS3 (Mps3p): null, heterozygous diploid, competitive growth, increased sensitivity to the IC20 concentration of dichlorophen relative to wt PMID:36087727
- YKT6 (palmitoyltransferase YKT6): null, heterozygous diploid, competitive growth, increased sensitivity to the IC10 concentration of dichlorophen relative to wt PMID:36087727
